Factor: SMARCA1 (SNF2 related chromatin remodeling ATPase 1)
Species: Homo sapiens
Database: GTRD 20.06
Method: at least one ChIP-seq meta-cluster of the factor in the promoter, -1000 to +100 bp from the transcription start site

Bound genes (154):
AC022098.4, RNF121, RHPN1, CAPNS1, ADAP1, EHMT1, H4C2, POU1F1, HSPH1, ENSG00000230021, AC068790.6, AL138760.1, MIR638, DDB1, NAALADL2, DOP1B, STX16-NPEPL1, TIMP2, CITED2, STAT6, TACO1, VPS29, KLF11, CHTF18, SSX2IP,
MT-ND4L, BMPR1A, SLC25A23, MED28-DT, AC022164.1, PLGRKT, TUBB4B, RNY1P11, SMARCC1, IDH3A, AC016586.1, TXNIP, FAM66B, LRGUK, ERICH6, FAM90A10P, DNAJB11, H4C16, FOXD3-AS1, N4BP3, MAFB, SNX29, MAP3K6, TMEM184B-AS1, PRKAA1,
TACC1, MT-ND5, DNM2, ACSF3, SNX14, BSX, ADAT2, ENSG00000248881, ARMH4, ARRDC4, HSPE1-MOB4, VWA8-AS1, MIR4477A, RAD9B, TBX3, CD276, H4C5, AL451074.5, KLHL12, XNDC1N, DUSP14, NUDT9, SOCS2, NGDN, CUX1,
HERC5, PEX3, VGLL4, H2AC21, DEPDC1B, ENSG00000250666, TTC39A, HSPD1, PSMA3-AS1, RETREG2, LOC101927468, MAP4K2, EBLN3P, COL3A1, BOLA1, P4HB, AC244517.11, PPARD, TMEM121, SHARPIN, ARPC1B, STX16, TADA2A, CCDC183-AS1, STIP1,
ZNF664, KANSL1, FOXN3, RPUSD1, UIMC1, EPHB4, DIPK2A, TOB2, SLC41A2, LINC03143, CASQ2, AC008735.1, COG1, SMAD2, VEZT, MTCO3P12, CYP4F11, PAX6, ORC5, MAF1, AP001469.2, ENSG00000244479, ENSG00000272888, ENSG00000244153, AP000753.1,
TRIM21, SLC43A2, CNPPD1, ALG10B, ZNF252P, RNF43, HSPE1, ENSG00000268750, KLC2, FGD6, FOXD3, AC107241.1, H4C3, KANSL1-AS1, PCDHB15, ENSG00000215838, MT-TR, KLK2, ACADVL, MAP7, RFX1, ARID4A, IQGAP2, YWHAZ, H2AC15,
H2BC15, FEM1B, PHPT1, MT-ND4
